Organism: Homo sapiens
Source: miEAA, miRTarBase mature

microRNAs (41):
hsa-miR-5088-5p, hsa-miR-3943, hsa-miR-29a-3p, hsa-miR-4443, hsa-miR-665, hsa-miR-3185, hsa-miR-1263, hsa-miR-335-5p, hsa-miR-361-3p, hsa-miR-29c-3p, hsa-miR-375-3p, hsa-miR-4433b-3p, hsa-miR-3622a-5p, hsa-miR-4433a-3p, hsa-miR-152-3p, hsa-miR-1911-3p, hsa-miR-5002-5p, hsa-miR-4481, hsa-miR-1252-5p, hsa-miR-29b-3p, hsa-miR-3151-5p, hsa-miR-6797-5p, hsa-miR-34a-5p, hsa-miR-486-3p, hsa-miR-4437,
hsa-miR-5582-5p, hsa-miR-1249-5p, hsa-miR-651-3p, hsa-miR-4745-5p, hsa-miR-124-3p, hsa-miR-6806-5p, hsa-miR-150-3p, hsa-miR-3926, hsa-miR-1256, hsa-miR-4524b-3p, hsa-miR-4423-3p, hsa-miR-1296-3p, hsa-miR-4721, hsa-miR-6515-5p, hsa-miR-6753-5p, hsa-miR-24-3p

microRNA set: EMP1
